MP_ABNORMAL_SUSCEPTIBILITY_TO_NON_INSULIN_DEPENDENT_DIABETES
Mus musculus, MSigDB 2026.2.Mm, Mammalian Phenotype Ontology

an anomaly in the likelihood to develop non-insulin-dependent diabetes

Exact source: MP:0020086

Members (7):
Arhgef11 Gcgr Lepr Tgfbi Trim72 Trp53inp1 Uox
